Organism: Candida dubliniensis CD36
Source: Gene Ontology annotations
Aspect: biological process
Evidence codes: IEA electronic annotation

Genes annotated directly (2):
- CD36_20480 (uncharacterized protein): acts upstream of or within, IEA
- CD36_53570: acts upstream of or within, IEA

Further genes annotated to more specific terms (2):
PHO113 PHO114

GO term: thiamine metabolic process
The chemical reactions and pathways involving thiamine (vitamin B1), a water soluble vitamin present in fresh vegetables and meats, especially liver.
Identifier: GO:0006772
Synonyms: thiamin metabolic process; thiamin metabolism; thiamine metabolism; vitamin B1 metabolic process; vitamin B1 metabolism
Parent terms: is a primary alcohol metabolic process; is a thiamine-containing compound metabolic process
Child terms with annotated genes: thiamine biosynthetic process (3)
